Organism: Homo sapiens
Source: DSigDB
Evidence: approved drug, PubChem bioassay activity

Targets (67):
- ADORA1 (adenosine A1 receptor): IC50 23.767 uM
- ADORA2A (adenosine A2a receptor): IC50 7.099 uM
- ADORA3 (adenosine A3 receptor): IC50 3.701 uM
- ADRA1D (adrenoceptor alpha 1D): IC50 4.982 uM
- ADRA2A (adrenoceptor alpha 2A): IC50 1.935 uM
- ADRA2B (adrenoceptor alpha 2B): IC50 3.518 uM
- ADRB1 (adrenoceptor beta 1): IC50 17.289 uM
- ADRB3 (adrenoceptor beta 3): IC50 7.703 uM
- ATXN2 (ataxin 2): Potency 22.3872 uM; Potency 39.8107 uM
- BAZ2B (bromodomain adjacent to zinc finger domain 2B): Potency 35.4813 uM
- BDKRB2 (bradykinin receptor B2): IC50 20.356 uM
- CBX1 (chromobox 1): Potency 35.4813 uM
- CHRM1 (cholinergic receptor muscarinic 1): IC50 2.829 uM
- CHRM2 (cholinergic receptor muscarinic 2): IC50 7.793 uM
- CHRM3 (cholinergic receptor muscarinic 3): IC50 2.974 uM
- CHRM4 (cholinergic receptor muscarinic 4): IC50 4.817 uM
- CHRM5 (cholinergic receptor muscarinic 5): IC50 2.585 uM
- CYP19A1 (cytochrome P450 family 19 subfamily A member 1): Potency 4.3541 uM; Potency 7.6959 uM
- CYP1A2 (cytochrome P450 family 1 subfamily A member 2)
- CYP2C9 (cytochrome P450 family 2 subfamily C member 9)
- CYP3A4 (cytochrome P450 family 3 subfamily A member 4)
- DHCR7 (7-dehydrocholesterol reductase): IC50 0.012 uM
- DRD1 (dopamine receptor D1): IC50 8.502 uM
- DRD2 (dopamine receptor D2): IC50 13.885 uM
- DRD3 (dopamine receptor D3): IC50 1.072 uM
- DRD4 (dopamine receptor D4): IC50 11.161 uM
- EBP (EBP cholestenol delta-isomerase): Ki 0.005 uM; IC50 0.012 uM
- EBPL (EBP like): Ki 0.0028 uM
- EGFR (epidermal growth factor receptor): IC50 3.553 uM
- ERBB2 (erb-b2 receptor tyrosine kinase 2): IC50 2.949 uM
- ESR1 (estrogen receptor 1): Ki 0.0119 uM; Ki 0.03119 uM; Ki 0.0344 uM; IC50 0.039 uM
- ESR2 (estrogen receptor 2): Ki 0.0119 uM; Ki 0.0344 uM; Ki 0.157 uM; IC50 0.17 uM
- ESRRA (estrogen related receptor alpha): IC50 0.2 uM
- FYN (FYN proto-oncogene, Src family tyrosine kinase): IC50 1.195 uM
- GMNN (geminin DNA replication inhibitor): Potency 1.2995 uM
- HRH2 (histamine receptor H2): IC50 9.396 uM
- HTR2A (5-hydroxytryptamine receptor 2A): IC50 4.801 uM
- HTR2B (5-hydroxytryptamine receptor 2B): IC50 2.084 uM
- HTR2C (5-hydroxytryptamine receptor 2C): IC50 0.46 uM
- HTR6 (5-hydroxytryptamine receptor 6): Ki 1.041 uM; IC50 2.679 uM
- IDH1 (isocitrate dehydrogenase (NADP(+)) 1): Potency 16.3601 uM
- KCNH2 (potassium voltage-gated channel subfamily H member 2): IC50 0.967 uM; IC50 1.58489 uM
- KCNQ1 (potassium voltage-gated channel subfamily Q member 1)
- LCK (LCK proto-oncogene, Src family tyrosine kinase): IC50 8.033 uM
- MC3R (melanocortin 3 receptor): IC50 19.856 uM
- MC4R (melanocortin 4 receptor): IC50 30.481 uM
- MC5R (melanocortin 5 receptor): IC50 26.529 uM
- MLLT3 (MLLT3 super elongation complex subunit)
- OPRD1 (opioid receptor delta 1): IC50 13.339 uM
- OPRK1 (opioid receptor kappa 1): IC50 15.629 uM
- OPRM1 (opioid receptor mu 1): IC50 17.594 uM
- PLD1 (phospholipase D1)
- PLD2 (phospholipase D2)
- PPARD (peroxisome proliferator activated receptor delta): Ratio Potency (uM) 54.941 uM
- PPP3CA (protein phosphatase 3 catalytic subunit alpha): IC50 30.573 uM
- PTGS1 (prostaglandin-endoperoxide synthase 1): IC50 4.391 uM
- SIGMAR1 (sigma receptor chaperone 1): IC50 0.021 uM
- SLC6A2 (solute carrier family 6 member 2): IC50 1.472 uM
- SLC6A3 (solute carrier family 6 member 3): IC50 1.841 uM
- SLC6A4 (solute carrier family 6 member 4): IC50 2.334 uM
- STK33 (serine/threonine kinase 33)
- TACR1 (tachykinin receptor 1): IC50 15.656 uM
- TACR2 (tachykinin receptor 2): IC50 3.67 uM
- TBXAS1 (thromboxane A synthase 1): IC50 0.916 uM
- TP53 (tumor protein p53): Potency 31.6228 uM
- UBE2N (ubiquitin conjugating enzyme E2 N)
- UGT1A4 (UDP glucuronosyltransferase family 1 member A4): Km 32.0 uM

Compound: tamoxifen
